Organism: Rattus norvegicus
Source: miEAA, KEGG mature

microRNAs (1):
- rno-miR-133a-3p

microRNA set: Phenylalanine metabolism
